Organism: Homo sapiens
Source: miEAA, NPInter precursor

microRNAs (1):
- hsa-mir-222

microRNA set: ZFYVE20
